Organism: Mus musculus
Source: miEAA, GO Annotations indirect mature

microRNAs (130):
mmu-let-7b-5p, mmu-let-7e-5p, mmu-miR-1187, mmu-miR-1192, mmu-miR-1195, mmu-miR-1198-5p, mmu-miR-1199-5p, mmu-miR-122-5p, mmu-miR-124-3p, mmu-miR-125a-5p, mmu-miR-125b-5p, mmu-miR-1264-3p, mmu-miR-127-3p, mmu-miR-129-5p, mmu-miR-133a-5p, mmu-miR-139-5p, mmu-miR-146a-5p, mmu-miR-148a-3p, mmu-miR-148b-3p, mmu-miR-149-5p, mmu-miR-150-5p, mmu-miR-152-3p, mmu-miR-155-5p, mmu-miR-17-5p, mmu-miR-181a-5p,
mmu-miR-181b-5p, mmu-miR-182-5p, mmu-miR-186-5p, mmu-miR-1894-5p, mmu-miR-1930-5p, mmu-miR-194-5p, mmu-miR-1950, mmu-miR-1960, mmu-miR-19a-3p, mmu-miR-19b-3p, mmu-miR-1b-5p, mmu-miR-203-3p, mmu-miR-22-3p, mmu-miR-223-3p, mmu-miR-23a-5p, mmu-miR-26a-5p, mmu-miR-27a-3p, mmu-miR-296-3p, mmu-miR-297a-5p, mmu-miR-297b-3p, mmu-miR-298-5p, mmu-miR-301b-3p, mmu-miR-3059-5p, mmu-miR-3065-5p, mmu-miR-3069-3p,
mmu-miR-3073a-5p, mmu-miR-3082-5p, mmu-miR-3086-3p, mmu-miR-3089-5p, mmu-miR-3093-3p, mmu-miR-3095-3p, mmu-miR-3097-3p, mmu-miR-3097-5p, mmu-miR-30b-5p, mmu-miR-30e-5p, mmu-miR-31-5p, mmu-miR-329-3p, mmu-miR-335-3p, mmu-miR-338-5p, mmu-miR-345-3p, mmu-miR-3473c, mmu-miR-3473d, mmu-miR-34a-5p, mmu-miR-34b-5p, mmu-miR-351-5p, mmu-miR-362-3p, mmu-miR-362-5p, mmu-miR-363-5p, mmu-miR-374c-5p, mmu-miR-425-5p,
mmu-miR-433-3p, mmu-miR-448-3p, mmu-miR-448-5p, mmu-miR-451a, mmu-miR-466a-3p, mmu-miR-466a-5p, mmu-miR-466b-3p, mmu-miR-466c-3p, mmu-miR-466d-3p, mmu-miR-466d-5p, mmu-miR-466e-3p, mmu-miR-466e-5p, mmu-miR-466f-3p, mmu-miR-466f-5p, mmu-miR-466g, mmu-miR-466i-3p, mmu-miR-466i-5p, mmu-miR-466k, mmu-miR-466l-3p, mmu-miR-466l-5p, mmu-miR-466m-3p, mmu-miR-466n-3p, mmu-miR-466o-3p, mmu-miR-466p-3p, mmu-miR-466p-5p,
mmu-miR-467f, mmu-miR-467g, mmu-miR-470-5p, mmu-miR-489-3p, mmu-miR-490-5p, mmu-miR-495-3p, mmu-miR-5098, mmu-miR-511-3p, mmu-miR-511-5p, mmu-miR-5116, mmu-miR-5135, mmu-miR-582-5p, mmu-miR-592-5p, mmu-miR-665-3p, mmu-miR-669d-5p, mmu-miR-669f-3p, mmu-miR-669m-3p, mmu-miR-669n, mmu-miR-674-5p, mmu-miR-693-3p, mmu-miR-712-5p, mmu-miR-717, mmu-miR-759, mmu-miR-7b-5p, mmu-miR-804,
mmu-miR-876-5p, mmu-miR-883a-3p, mmu-miR-883b-3p, mmu-miR-9-5p, mmu-miR-92a-2-5p

microRNA set: defense response to bacterium (GO:0042742)
